Set: pcdh17
Organism: Homo sapiens
Source: Harmonizome dataset GeneRIF Biological Term Annotations
Set type: biological term
Association: gene-biological term associations from literature-supported statements describing functions of genes
Measurement: association by literature curation
protocadherin 17. This gene belongs to the protocadherin gene family, a subfamily of the cadherin superfamily. The encoded protein contains six extracellular cadherin domains, a transmembrane domain, and a cytoplasmic tail differing from those of the classical cadherins. The encoded protein may play a role in the establishment and function of specific cell-cell connections in the brain. [provided by RefSeq, Jul 2008] (NCBI Entrez Gene Database, 27253)

Genes (2):
- PCDH17 (protocadherin 17)
- CDH18 (cadherin 18)
